# norepinephrine metabolic process (GO:0042415)

Organism: Homo sapiens
Source: miEAA, GO Annotations indirect mature

microRNAs (30):
hsa-miR-297, hsa-miR-493-5p, hsa-miR-5583-3p, hsa-miR-9-5p, hsa-miR-32-5p, hsa-miR-92a-3p, hsa-miR-335-5p, hsa-miR-7-1-3p, hsa-miR-1257, hsa-miR-190a-3p, hsa-miR-122-5p, hsa-miR-1277-5p, hsa-miR-92b-3p, hsa-miR-320a-3p, hsa-miR-7-2-3p, hsa-miR-3924, hsa-miR-148b-3p, hsa-miR-5011-5p, hsa-miR-5580-3p, hsa-miR-567, hsa-miR-495-3p, hsa-miR-4517, hsa-miR-511-3p, hsa-miR-5688, hsa-miR-3065-5p,
hsa-miR-4501, hsa-miR-6867-5p, hsa-miR-5579-5p, hsa-miR-223-5p, hsa-miR-3529-3p
